Familial Infantile Convulsions and Paroxysmal Choreoathetosis
Homo sapiens, Rat Genome Database disease ontology annotations

Identifier: DOID:9007283
Synonyms: CONVULSIONS, FAMILIAL INFANTILE, WITH PAROXYSMAL CHOREOATHETOSIS; ICCA; ICCA syndrome; INFANTILE CONVULSIONS AND CHOREOATHETOSIS; PAROXYSMAL KINESIGENIC DYSKINESIA WITH INFANTILE CONVULSIONS; PKD/IC
Parent terms: is a benign familial infantile epilepsy; is a visual epilepsy; is a Dyskinesias
Evidence codes: EXP inferred from experiment; IAGP association of genotype and phenotype

Genes annotated directly (2):
- MVP-DT (MVP divergent transcript): IAGP from ClinVar PMID:11179027
- PRRT2 (proline rich transmembrane protein 2): EXP from CTD; IAGP from OMIM; IAGP from ClinVar PMID:11179027
